disorganized suprabasal layer
Mus musculus, Mouse Genome Informatics, Mammalian Phenotype annotations of single-gene genotypes

derangement of the pattern of the suprabasal layer of the skin

Identifier: MP:0001235
Synonyms: disorganised suprabasal layer
Parent terms: is a abnormal epidermis suprabasal layer morphology

Genes whose perturbation gives this phenotype (2):
- Sav1 (salvador family WW domain containing 1): Sav1<tm1Dlim>/Sav1<tm1Dlim> PMID:18369314
- Lama3 (laminin, alpha 3): Lama3<tm1Crt>/Lama3<tm1Crt> PMID:10366601
